# TGF-beta regulation of extracellular matrix

Organism: Homo sapiens
Source: Enrichr library BioPlanet 2019
Set type: genes taking part in a curated pathway
Resource: https://tripod.nih.gov/bioplanet/

Genes (565):
CDK11B RBP1 TNFSF4 HSPA13 C1S CLK1 CA12 CDH4 MFAP5 IL1B PTPN13 GBP2 GATD3 IL6 MAP3K2 LIMK2 LUM HGF CRYAB TNFSF10 PTGS1 CSF1 EPB41L2 LMO7 C6
SPINT2 COL1A1 ADORA2B OXTR RAB13 SPRY1 CDKN2A PLK2 GAS1 PSG1 PPL PIGC CRYAA NCOA3 NEDD9 MORF4L2 DAPK1 AEBP1 E2F2 GCNT1 SLC6A10P RGS5 LTBP2 NR2F2 TF
MTHFD2 CBS CDHR5 IVNS1ABP ACKR4 FGF18 S100A10 S1PR1 B3GALNT1 E2F3 PLIN2 GYPC SAA2 MGST1 PDGFRA LCN2 FMO3 GET3 ECM2 PDGFD PLA2G4C SKAP1 PEBP1 RGS4 PPARG
SDC4 ATG3 GOLGA4 NCK2 LPL SERPINA3 SOD3 STK17B SQOR LAMA4 SDCBP ANG MAP2K1 CST4 STK25 INSR GABARAPL2 PTHLH VCAN HMGCR GCN1 UCHL1 ANK3 AGT CDK5R1
ASNS OXA1L CEBPD ARHGAP6 ANGPT1 PALM2AKAP2 HNMT ELF3 TNC CHERP ARL4A ZNF212 LRP4 RBL2 SREBF2 EPHA2 TNFRSF1A MVK PSG11 CDC25A PTGIS MYOZ2 TACSTD2 CDH5 CDC16
GPM6B ABCG1 AKR1B10 SULT1E1 CREM CCN5 BTD PTPRR PPP1R13L ADH1C SEMA3A NUDT2 PRPS1 KRT4 SUV39H1 LHFPL6 NID2 MAP3K5 NINJ1 CDC25B SNAI2 ALDH1A3 IGF1 UMPS KDM5C
G6PD STC1 CLDN1 CCN1 PSG6 SLIT3 KCNE3 PAWR CPD FMO2 EPHA1 IMPA2 MTA1 ASAH1 ZFPM2 PRKD1 MATN3 PCDH1 LY96 KIF1B EXT1 AKR1C1 APOC1 CTSL PLPP3
DDIT4 CRABP2 INSIG1 ELN AOX1 GOPC BRD2 CD34 PPP1CA IFIT3 HERPUD1 ADGRL2 ABCC9 SMAD3 CDC6 IDO1 ARNT2 AKR1C3 KLF10 FBLN1 LHFPL2 SRPX2 EDN1 RCAN1 F2R
PTTG1 PMP2 CKAP4 CXCL6 ADAMTS1 HEYL MGST2 SCG2 TXNRD1 NPR3 PCK2 DENND4A NUDT3 GNPDA1 FKBP1B ETS2 SFRP4 NPC2 HPN BLTP2 SC5D COLEC12 RUVBL2 GSTM5 CFHR1
COL1A2 SLC7A11 ADGRB3 CAD FBN1 CTNNAL1 TGFBI CEACAM5 TGFBR3 DLX2 STMN1 ACSL3 IQGAP2 FAM3C ACTR3 RB1 FOXD1 HAND2 CNTNAP1 STK38 CCN4 SKIL PDP1 ZNF35 GOT1
AGTR1 RABEP2 CCL13 CITED2 CFD DHX38 JUP SHC1 CTSK COL4A2 APOA1 RPL18A TAP1 SFRP1 CNN1 MIPEP TFDP2 NINJ2 PIM1 LAMC1 AKR1C2 CHI3L1 MCM5 E2F4 IL1R1
OGN CASP1 ZNF148 TGFB1 SLC7A5 CDSN MGAT1 NSMCE1 FOSL1 GSK3A RPP38 CCR2 CYP24A1 NFE2L1 DPP4 PTPRF IFIT1 FZD7 ID2 TNFAIP3 FUT4 RBL1 C1R DKK1 ALOX5AP
POSTN GARS1 PFKP EFNB3 PCSK6 TIMP3 PSG4 SEC23A SLC20A1 CKLF ACO1 CD36 PMVK RRAS CYP1B1 TNFAIP2 CTSC CEACAM7 RPL5 CDK5RAP2 HEBP1 CST6 CCNC EIF4EBP1 WEE1
UGCG HMGN4 MYH9 GM2A TBC1D10A BCL2L1 PTPN11 PGRMC1 CAMK2D CPA4 SLC2A1 ABTB3 PLEK2 SERPINE1 ARHGEF16 PLOD2 GTPBP2 TFPI2 QPCT ACACB TNFRSF12A C7 EHD3 SSBP2 PDIA5
RBBP4 BABAM2 BAMBI GJB1 COL15A1 CUL5 INPP4B FADS1 INHBA NOX4 CD55 BDKRB2 SSR1 CREG1 ADH5 CCND1 IRF9 ZNF142 CCL7 FBXW8 ALDH3A2 MTMR4 GPNMB SELENOP MYC
PLN STOM TNFAIP6 SCRG1 SMAD7 ID4 FYN MID1 EVI2B HAS2 DLC1 CRLF1 BFSP1 THBS2 NAIP GSTM3 JAG1 ACTA1 CAP1 MAPK7 BNIP2 PTPA AREG TM4SF1 HMGCS1
PKM MME ARL6IP5 CILP LEPR ACLY ADAMTS6 SLC40A1 CAV1 E2F1 IARS1 MYOT CAMK2B ICOS B3GALT2 GRK5 BMP4 OSBPL1A FN1 COL8A2 NFIA NCK1 ANGPT2 ME1 PPP3CB
CLEC2B COPB1 PTGER4 CXCL1 SVIL ERCC1 PCDHGC3 DPYSL2 ZNF10 ATP1B1 SLPI NPTX2 VRK3 POLD3 LPAR1 SAT1 ARMCX1 TRIB3 CYB5A CDC42 CRK EGR2 PPA1 MICAL2 NRP2
CELF2 GDF5 ARID5A PTPRK IL11 MBTPS1 CDH2 XRCC4 STX17 NOL3 CDK6 ARHGEF3 HECA IVL SEPTIN4 TSPAN13 ILF3 CDKN1C TGFB2 APOE S100A11 EPOR GOLIM4 CDKN2B INPP1
DHPS ATF3 PLAAT4 UCK2 VEGFA PRCC TFPI PRPF6 PCYT2 A2M CYSLTR1 AKR1B1 CCL8 PTN CCNF IDH2 BTN2A1 SLC1A4 LGALS3 RNASE1 LOX FGF7 APLN SYNM ITGA11
SLC27A4 ACTA2 PDGFRL NRCAM COL7A1 ETV5 STEAP2 PUS1 BTN3A2 PLGLB2 PDE1A ITGAM CROT IDI1 GOLM1 SRPX EFEMP1 DIRAS3 F3 SOS2 TCF7L1 DACT1 CCN2 CKB RGS2
CNNM3 HLA-DOA ODC1 PDE5A LEFTY2 CFB FBLN5 DDX43 TAF13 KHDRBS3 TFDP1 PTEN CEACAM6 JUNB CSRP2 PTGS2 ADH1B PDGFA SCD ZNF395 SKI NFIB PLCL1 PLA2R1 TOB1
VCAM1 CCNG1 RAE1 CDC7 FGL2 ACKR3 PIR CTBP1 CYP1A1 SELENBP1 PIK3R1 AHR SCG5 CTH AXIN2
